Disease: Lordosis
Species: Mus musculus
Database: Rat Genome Database disease ontology annotations
Description: The anterior concavity in the curvature of the lumbar and cervical spine as viewed from the side. The term usually refers to abnormally increased curvature (hollow back, saddle back, swayback). It does not include lordosis as normal mating posture in certain animals ( = POSTURE + SEX BEHAVIOR, ANIMAL).
Identifier: DOID:9006496
Parent terms: is a Spinal Curvatures
Child terms with annotated genes: hypochondroplasia (1)
Evidence codes: IMP mutant phenotype

Genes annotated directly (1):
- Acan (aggrecan): IMP PMID:9192671

Further genes annotated to more specific terms (1):
Fgfr3
